Organism: Homo sapiens
Source: DisGeNET, all sources
Class: Finding

Score 0.1 to 0.3 (20):
ANK2, CALM1, CALM2, CAV3, CLCNKB, KCNE1, KCNH2, KCNJ5, KCNQ1, MECP2, SCN4B, SCN5A, SCN10A, SLC12A3, SNTA1, NOS1AP, KCNE2, AKAP9, TRDN, DCAF17

Disease: Abnormal T-wave
UMLS: C1839341
